GO term: adenylate cyclase inhibitor activity
Species: Bos taurus
Database: Gene Ontology annotations
Description: Binds to and decreases the activity of adenylate cyclase.
Identifier: GO:0010855
Parent terms: is a cyclase inhibitor activity; is a adenylate cyclase regulator activity
Aspect: molecular function
Evidence codes: IBA biological aspect of ancestor; IEA electronic annotation

Genes annotated directly (3):
- ADGRV1 (adhesion G protein-coupled receptor V1): enables, IBA
- GNAI1 (G protein subunit alpha i1): enables, IEA
- GRM7 (glutamate metabotropic receptor 7): enables, IEA
